Organism: Homo sapiens
Source: Rat Genome Database disease ontology annotations
Evidence codes: EXP inferred from experiment; IAGP association of genotype and phenotype

Genes annotated directly (1):
- ZFPM2 (zinc finger protein, FOG family member 2): EXP from CTD; IAGP from ClinVar; IAGP from OMIM; 1 more

Disease: Diaphragmatic Hernia 3
Identifier: DOID:9000460
Synonyms: DIH3
Parent terms: is a congenital diaphragmatic hernia
